GO term: GTP binding
Organism: Canis lupus familiaris
Source: Gene Ontology annotations
Aspect: molecular function
Evidence codes: IBA biological aspect of ancestor; IDA direct assay; IEA electronic annotation; ISS sequence or structural similarity
Binding to GTP, guanosine triphosphate.
Identifier: GO:0005525
Parent terms: is a guanyl ribonucleotide binding; is a purine ribonucleoside triphosphate binding; is a anion binding

Genes annotated directly (4):
- RAC1 (Rac family small GTPase 1): enables, IEA; IBA; ISS
- RHOA (ras homolog family member A): enables, IEA; ISS; IBA
- RAB27A (RAB27A, member RAS oncogene family): enables, IEA; ISS; IBA
- RAN (RAN, member RAS oncogene family): enables, IDA PMID:15602554; IDA PMID:19965479; IEA

Genes annotated directly: enables, IEA (256):
ARL15, EEF1A1, RAP2B, RAB12, RAB23, LOC100686813, A0A8I3S0N5, A0A8I3P5Y4, A0A8I3RXA0, ARL10, GNAZ, RASD2, A0A8I3S5R0, RAP2C, SEPTIN3, GNAT2, RAB3A, RND3, SEPTIN8, MTIF2, RAB1B, RAP1A, GTPBP2, SEPTIN5, RHOF,
LOC100686869, DIRAS1, A0A8I3NW77, A0A8I3PTR8, RAB4A, HRAS, RAB28, LOC119866666, GNAT3, RHOBTB2, GNAL, A0A8I3RWV2, OPA1, RAB22A, EEFSEC, LSG1, GIMAP8, A0A8I3RW40, GCH1, LOC119868838, ADSS1, SEPTIN14, GTPBP3, A0A8I3NYI0, GBP6,
PIP4K2B, ADSS2, SUCLG2, EEF1A2, A0A8I3N2W0, MX1, A0A8I3PUS0, A0A8I3S0I8, DNAJC27, RHOBTB3, RIT1, SEPTIN4, GTPBP8, RASL10B, ERAL1, GSPT1, RRAS, ARL6, A0A8I3P0E9, A0A8I3Q353, GNAS, A0A8I3MSJ0, AGAP1, A0A8I3MR04, RALA,
BMS1, SAR1B, RAB40C, GNA12, RAB7B, LOC119867725, A0A8I3MMI3, GIMAP7, NKIRAS2, ARL9, ARL8B, PCK1, RAB18, EIF2B2, GFM2, EFTUD2, RAB9B, RAB5B, A0A8I3MLB8, MFHAS1, RAB5C, MX2, GTPBP1, ARL8A, DNM1,
RHOB, ARF4, SRPRA, A0A8I3N8E7, ARL5B, LOC481472, ARF6, IFGGC1, GIMAP2, RAB15, RALB, DNM3, RAB19, THG1L, SEPTIN11, A0A5F4D9K4, A0A8I3RQ17, A0A8I3MIA6, A0A8I3P743, GIMAP4, GIMD1, NRAS, LOC119868749, RASL10A, PCK2,
ERAS, GIMAP5, GNL3, RAB13, ATL3, LRRK1, RASD1, GNAI2, LOC487375, ARF3, RAB29, GFM1, SEPTIN9, HCAR2, RAB40B, A0A8I3MUU3, SEPTIN1, TGM2, RAB2B, A0A8I3PVA5, RHEBL1, A0A8I3MDL1, RERGL, GUF1, AGAP2,
RAB24, RAB36, GNA11, GIMAP1, SEPTIN12, RAB32, NOA1, RAB8B, RIT2, RAB27B, A0A8I3QVG2, A0A8I3NK50, A0A8I3RT44, RAB3D, MMAA, LOC102153873, GNAT1, RNGTT, RAB34, LOC119868890, RAP2A, IFGGB2, ARL13B, EIF5B, EHD1,
A0A8I3QBH4, A0A8I3N0G2, RAB3B, GNA14, CPLANE2, EEF2, EFL1, MRAS, RAB3C, GNAI3, LOC478702, TUBB, SRPRB, A0A8I3NFE9, GNAI1, LOC100684769, GNL3L, RASL11B, EHD4, ARL5C, DNM1L, A0A8I3Q2B4, GMPPB, MTG1, NKIRAS1,
MFN1, IRGQ, ARL2, A0A8I3MJN9, GNL2, HBS1L, GNAO1, AGAP3, TUBA1C, RAB20, RRAS2, GTPBP6, OLA1, GTPBP4, A0A8I3NMY3, SEPTIN10, ARHGAP35, GNA13, RAB11B, A0A8I3NKE3, ARL16, GSPT2, MFN2, EIF2S3, RHEB,
SEPTIN6, A0A8I3PIT2, SAR1A, DIRAS2, TUBB4B, GIMAP6, LOC476445, LOC610048, LOC610578, A0A8I3P645, A0A8I3MSW0, RABL2B, RAB38, DAPK1, RAP1B, QTRT1, EHD3, GNL1, RASL11A, KRAS, RAB39A, GNAQ, LRRK2, SEPTIN7, RHOT1,
EHD2, RAB7A, ARFRP1, GNA15, RERG, A0A8I3RWX1

Genes annotated directly: enables, IEA; IBA (94):
- A0A8I3MID6
- A0A8I3MXE7
- A0A8I3N4J8
- A0A8I3N6G5
- A0A8I3NAH7
- A0A8I3P5T9
- A0A8I3P7K0
- A0A8I3Q5I0
- A0A8I3QHJ7
- A0A8I3RQM8
- A0A8I3S634
- ARF1 (ARF GTPase 1)
- ARF5 (ADP ribosylation factor 5)
- ARL1 (ADP ribosylation factor like GTPase 1)
- ARL14 (ARF like GTPase 14)
- ARL17A (ADP ribosylation factor like GTPase 17A)
- ARL3 (ADP ribosylation factor like GTPase 3)
- ARL4A (ADP ribosylation factor like GTPase 4A)
- ARL4C (ADP ribosylation factor like GTPase 4C)
- ARL4D (ADP ribosylation factor like GTPase 4D)
- ARL5A (ADP ribosylation factor like GTPase 5A)
- ATL1 (atlastin GTPase 1)
- ATL2 (atlastin GTPase 2)
- CDC42 (cell division cycle 42)
- CRACR2A (calcium release activated channel regulator 2A)
- DRG1 (developmentally regulated GTP binding protein 1)
- DRG2 (developmentally regulated GTP binding protein 2)
- GBP1 (guanylate binding protein 1)
- GEM (GTP binding protein overexpressed in skeletal muscle)
- GTPBP10 (GTP binding protein 10)
- IFT27 (intraflagellar transport 27)
- LOC100683203 (ras-related protein Rab-2A-like)
- LOC119866928 (cell division control protein 42 homolog)
- LOC403934 (cell division cycle 42)
- LOC477570 (tubulin alpha-3 chain)
- LOC608051 (tubulin alpha-3 chain)
- LOC610636 (tubulin alpha-1B chain)
- MTG2 (mitochondrial ribosome associated GTPase 2)
- RAB11A (RAB11A, member RAS oncogene family)
- RAB14 (RAB14, member RAS oncogene family)
- RAB17 (RAB17, member RAS oncogene family)
- RAB1A (RAB1A, member RAS oncogene family)
- RAB25 (RAB25, member RAS oncogene family)
- RAB26 (RAB26, member RAS oncogene family)
- RAB30 (RAB30, member RAS oncogene family)
- RAB31 (RAB31, member RAS oncogene family)
- RAB33A (RAB33A, member RAS oncogene family)
- RAB33B (RAB33B, member RAS oncogene family)
- RAB35 (RAB35, member RAS oncogene family)
- RAB37 (RAB37, member RAS oncogene family)
- RAB39B (RAB39B, member RAS oncogene family)
- RAB42 (RAB42, member RAS oncogene family)
- RAB43 (RAB43, member RAS oncogene family)
- RAB44 (RAB44, member RAS oncogene family)
- RAB4B (RAB4B, member RAS oncogene family)
- RAB6A (RAB6A, member RAS oncogene family)
- RAB6B (RAB6B, member RAS oncogene family)
- RABL6 (RAB, member RAS oncogene family like 6)
- RAC2 (Rac family small GTPase 2)
- RAC3 (Rac family small GTPase 3)
- RASEF (RAS and EF-hand domain containing)
- REM1 (RRAD and GEM like GTPase 1)
- RHOBTB1 (Rho related BTB domain containing 1)
- RHOC (ras homolog family member C)
- RHOD (ras homolog family member D)
- RHOG (ras homolog family member G)
- RHOG2 (RHOG family member 2)
- RHOH (ras homolog family member H)
- RHOJ (ras homolog family member J)
- RHOQ (ras homolog family member Q)
- RHOU (ras homolog family member U)
- RHOV (ras homolog family member V)
- RND1 (Rho family GTPase 1)
- RND2 (Rho family GTPase 2)
- RNF112 (ring finger protein 112)
- RRAD (RRAD, Ras related glycolysis inhibitor and calcium channel regulator)
- RRAGA (Ras related GTP binding A)
- RRAGB (Ras related GTP binding B)
- RRAGC (Ras related GTP binding C)
- RRAGD (Ras related GTP binding D)
- TRIM23 (tripartite motif containing 23)
- TUBA1B (tubulin, alpha 1b)
- TUBA4A (tubulin alpha 4a)
- TUBA5 (tubulin alpha 5)
- TUBA8 (tubulin alpha 8)
- TUBAL3 (tubulin alpha like 3)
- TUBB1 (tubulin beta 1 class VI)
- TUBB3 (tubulin beta 3 class III)
- TUBB4A (tubulin beta 4A class IVa)
- TUBB6 (tubulin beta 6 class V)
- TUBD1 (tubulin delta 1)
- TUBE1 (tubulin epsilon 1)
- TUBG1 (tubulin, gamma 1)
- TUBG2

Genes annotated directly: enables, IEA; ISS (8):
RAB9A, RAB21, SRP54, RAB5A, RAB8A, RAB10, TUFM, RAB2A
